Glc2Man9GlcNAc absent from cell
Schizosaccharomyces pombe, PomBase single-locus phenotype annotations

A cell phenotype observed in the vegetative growth phase of the life cycle in which the amount of Glc2Man9GlcNAc2 measured in a cell is too low to detect. Glc2Man9GlcNAc2 is an N-glycan that is involved in post-translational modification of proteins, and consists of a branched ten-membered mannooligosaccharide containing two D-glucose residues, nine D-mannosyl residues and two N-acetylglucosamine residues.

Identifier: FYPO:0001210
Synonyms: absent Glc2Man9GlcNAc; Glc2Man9GlcNAc absent from cell during vegetative growth; Glc2Man9GlcNAc2 absent from cell
Parent terms: is a polysaccharide absent from cell

Genes whose perturbation gives this phenotype (1):
- alg6 (glucosyltransferase Alg6): alg6delta (deletion, Chromatography) PMID:9813085
